# SIN3A (SIN3 transcription regulator family member A)

Organism: Homo sapiens
Source: RegNetwork

Targets (380):
MYL11, MYEOV, SNX5, P2RX6, H3C4, NUP214, REXO5, CNST, E2F1, PTMA, CFAP61, CPEB4, H4C5, C6orf47, CFAP144, HSPA5, SKI, ROCK1P1, SAP18, NOTUM, SCFD2, MGME1, MAGEA3, SFPQ, GABARAP,
FANCD2, DSCR8, USP20, PHB1, H2AC20, CCL22, URB1, KIF9, HIRA, TRUB2, SNAP29, PHF19, RNF166, TAF5L, MTHFR, PPAN-P2RY11, ORC6, AKR1C1, TFB2M, CNFN, THAP7, ZBTB16, ARID4A, TXNRD2, H2BC5,
RSPH14, SNHG1, UBFD1, CKAP2L, PPIL2, RUNX1T1, CCDC86, ARHGAP24, ITGAL, PDE4DIP, THADA, MCM7, CRKL, BRMS1L, LRCH4, AURKA, UBE2L3, TANGO2, PPP2R5C, ADGRG5, MED15, SLC3A2, ACTB, BAG6, HSPA1B,
RELB, EGR1, ERI2, HBP1, HERC5, ZNF460, NME1-NME2, SCFD1, CSAG1, THAP11, WDR81, COQ4, H2AC21, MAGEA2, PSMA6, MRPL40, G2E3, MCM8, UFD1, STRN3, LIN28A, SNHG32, CEACAM1, MIR7-3HG, VARS1,
WASHC2C, FAM78A, TMEM186, TRIP13, CEACAM21, DDX21, SNORD52, H2BC21, REL, H1-2, CDC6, CSTF1, KLHL22, JUNB, CBFA2T2, MBD2, DDAH2, H2BC4, H2BC11, GAPDH, DAD1, PNN, SNORD25, NME1, CLIC1,
MAP4K1, CD79A, MNT, GPX2, CDC45, CLCN6, IPO4, SETDB1, PRORP, H3-3B, BCL2L2, TSR3, BRD9, ZFAS1, IER2, STX10, GNB1L, PCNA-AS1, H4C2, H2BC7, DHRS1, STAT5A, HDAC2, UGP2, HDAC1,
OSER1, H2BC8, ING1, SNORD48, XKR7, CD68, PA2G4, TAL1, MST1P2, RLIM, DHX30, SDF2L1, MTRNR2L1, ETV6, WDPCP, CTAG2, H2BC17, DGCR8, TGIF1, HCFC1, SNORD12C, ARVCF, PPM1F, PMM2, PPM1K,
ANKRD30BL, THAP7-AS1, MAGEA12, METAP1D, TP53, KLF16, MXD1, CYTOR, DMPK, CEACAM6, KLF1, H2AC7, H2AC11, ID1, RBBP4, DACH1, YDJC, UTP20, ICAM5, LAT, CD19, APOH, GNPTG, PLK1, PPP2R3C,
ASPSCR1, SERPINA1, TSPOAP1, CTBP1, SMARCC1, STAT1, PRAME-AS, SLC25A1, PRMT1, TPH2, ID2, TKTL1, CTU2, PCNA, TRMT6, EARS2, DPEP1, FTL, PML, TOP3B, DYNC2I1, NEUROD4, ZNF143, FBXO33, SRP54,
WDR46, UCKL1, HTT, DDX5, WDR4, KNOP1, PRMT5, ZNF718, KLF11, BRCA1, RELA, SNHG3, AKR1C3, RAD51, TM9SF1, LRRC74BNL, MIR22HG, EMC3, RRM2, ASCL1, SHCBP1, PPAN, MTFR2, ZNF280B, NEU1,
MXI1, CIDECP1, ZNFX1, ZC3H10, TINF2, UNK, EPB41L2, MAPK1, H2AC8, MALAT1, EBI3, HEY2, UBAC1, TMT1B, PRR11, CEACAM5, NFKB1, CD7, NUDT3, NEAT1, PHF12, ERBB3, H2AC17, NEDD8, AJUBA,
SKA2, CCDC116, NLE1, RYR1, ICAM4, NBR2, STX5, PSME1, RTL10, DCAF11, H4C9, H2AC12, ABHD4, RNF31, MAD1L1, CYB5R4, SAP30, EMC9, SYNJ1, PRAME, DHRS2, QTRT1, ZNF280A, PRKCB, NFKB2,
KLHL18, SHQ1, RNU11, CARD8, LSR, ETFB, PSME2, TPD52L2, MBD6, SNORD26, TRMT1, TRMT2A, NUBPL, H3C2, CCDC85B, BCL6, SLC35B2, HDAC9, MXD4, SLC39A5, NOP9, GP1BB, H2AC6, ARID4B, KLK3,
HSP90AB1, PMF1, ZNF595, RBP1, MARCHF8, OGT, ZNF805, PTGIR, TRAPPC6B, BCR, RANBP1, COMT, RPS2, DSCR4, SLC7A5P2, DPH1, COG7, RBM39, H2BC12, ARL6IP1, CLTC, CSNK2B, DDX20, HDAC7, PI4KA,
IKZF1, RCC1, WDR74, PPP1R3E, URB2, SGPP2, C9orf78, ZNF587, RBBP7, MECP2, NFKBIA, GPANK1, E2F3, H1-4, PRADC1, BRMS1, CDCA3, YPEL1, MORF4L2, IKZF4, NBPF1, FAM161A, NR2E3, BLOC1S1, GMPR2,
NPAS4, ITGB1BP1, CELSR3, UNC45B, S100PBP
